Organism: Homo sapiens
Source: GenCC gene-disease validity submissions

Genes (1):
- SMN1 (survival of motor neuron 1, telomeric): definitive (autosomal recessive, Ambry Genetics); strong (autosomal recessive, Genomics England PanelApp); supportive (autosomal recessive, Orphanet) PMID:20301526; strong (autosomal recessive, PanelApp Australia) PMID:7813012 PMID:32644120

Disease: spinal muscular atrophy, type 1
Identifier: MONDO:0009669
